Organism: Gallus gallus
Source: Gene Ontology annotations
Aspect: biological process
Evidence codes: IEA electronic annotation

Genes annotated directly (3):
- USP14 (ubiquitin specific peptidase 14): involved in, IEA
- PLXNA4 (plexin A4): involved in, IEA
- ADGRA2 (adhesion G protein-coupled receptor A2): involved in, IEA

Further genes annotated to more specific terms (76):
A0A8V0X7R9, A0A8V0XN35, A0A8V0ZGI1, ADAM10, ADAM17, ANGPT2, ANO6, ATOH7, BMPR2, BST1, C1QBP, C5, CALR, CCN3, CCR2, CCR5, CD74, CMKLR1, CORO1B, CREB3L4, DAPK2, DNM1L, DSCAM, DUSP1, EDN2,
EDN3, F3, F7, FGF16, FGF4, FGFR1, GAS6, HSPB1, IL12A, IL16, JAM3, KDR, KIF21A, LGMN, MCU, MIF, MOSPD2, MPP1, MSTN, MTUS1, MYCBP2, NCKAP1L, NELL2, NOTCH1, NTRK3,
P2RX4, PDGFRB, PGF, PLA2G7, POU4F2, PPM1F, PRKD1, PTK2B, RAC1, RARRES2, RIPOR2, ROBO1, S100A14, SCG2, SLC8B1, SLIT2, SMOC2, STAP1, STK39, SWAP70, THBS1, TNFAIP6, TRPV4, VEGFA, VEGFC,
WNK1

GO term: regulation of chemotaxis
Any process that modulates the frequency, rate or extent of the directed movement of a motile cell or organism in response to a specific chemical concentration gradient.
Identifier: GO:0050920
Parent terms: is a regulation of response to external stimulus; is a regulation of locomotion
Regulates: regulates chemotaxis
Child terms with annotated genes: regulation of leukocyte chemotaxis (47); positive regulation of chemotaxis (53); negative regulation of chemotaxis (12); regulation of negative chemotaxis (2); regulation of positive chemotaxis (11); regulation of smooth muscle cell chemotaxis (2); regulation of axon guidance (6); regulation of cell chemotaxis to fibroblast growth factor (2); regulation of astrocyte chemotaxis (1); regulation of endothelial cell chemotaxis (10)
